Organism: Canis lupus familiaris
Source: Gene Ontology annotations
Aspect: biological process
Evidence codes: IEA electronic annotation; ISA sequence alignment

Genes annotated directly (2):
- IL21 (interleukin 21): involved in, IEA
- KCNMA1 (potassium calcium-activated channel subfamily M alpha 1): involved in, ISA PMID:8973172

Further genes annotated to more specific terms (61):
- CATSPER3 (cation channel sperm associated 3)
- NPPC (natriuretic peptide C)
- ACTL6B (actin like 6B)
- CATSPERE (catsper channel auxiliary subunit epsilon)
- ROPN1 (rhophilin associated tail protein 1)
- RAB24 (RAB24, member RAS oncogene family)
- ZBTB7A (zinc finger and BTB domain containing 7A)
- SRRM4 (serine/arginine repetitive matrix 4)
- ADGRB3 (adhesion G protein-coupled receptor B3)
- CATSPER2 (cation channel sperm associated 2)
- CFTR (CF transmembrane conductance regulator)
- G6PD (glucose-6-phosphate dehydrogenase)
- PCSK4 (proprotein convertase subtilisin/kexin type 4)
- ABHD2 (abhydrolase domain containing 2, acylglycerol lipase)
- EFCAB9 (EF-hand calcium binding domain 9)
- LGI4 (leucine rich repeat LGI family member 4)
- TMEM79 (transmembrane protein 79)
- CATSPERB (cation channel sperm associated auxiliary subunit beta)
- MYOC (myocilin)
- SLFN14 (schlafen family member 14)
- CABYR (calcium binding tyrosine phosphorylation regulated)
- CATSPERZ (catsper channel auxiliary subunit zeta)
- C1QA (complement C1q A chain)
- ZAR1L (zygote arrest 1 like)
- P2RX5 (purinergic receptor P2X 5)
- MOS (MOS proto-oncogene, serine/threonine kinase)
- CCR6 (C-C motif chemokine receptor 6)
- SCLT1 (sodium channel and clathrin linker 1)
- KCNIP2 (potassium voltage-gated channel interacting protein 2)
- EDNRA (endothelin receptor type A)
- TDRD5 (tudor domain containing 5)
- B4GALT5 (beta-1,4-galactosyltransferase 5)
- EPHA8 (EPH receptor A8)
- EDN1 (endothelin 1)
- IQCF1 (IQ motif containing F1)
- WDR77 (WD repeat domain 77)
- ELSPBP1 (epididymal sperm binding protein 1)
- C3 (complement C3)
- SIX3 (SIX homeobox 3)
- TDRD7 (tudor domain containing 7)
- PLD6 (phospholipase D family member 6)
- TDRD6 (tudor domain containing 6)
- CNTN2 (contactin 2)
- ZAR1 (zygote arrest 1)
- ZMYND12 (zinc finger MYND-type containing 12)
- RND1 (Rho family GTPase 1)
- TDRD1 (tudor domain containing 1)
- PRKACA (protein kinase cAMP-activated catalytic subunit alpha)
- LOC111097660 (ribosome biogenesis protein NSA2 homolog)
- PABPC1L (poly(A) binding protein cytoplasmic 1 like)
- NEMP1 (nuclear envelope integral membrane protein 1)
- ANKS1A (ankyrin repeat and sterile alpha motif domain containing 1A)
- EPO (erythropoietin)
- SCARF1 (scavenger receptor class F member 1)
- WASHC5 (WASH complex subunit 5)
- NRCAM
- LSM14B (LSM family member 14B)
- A0A8I3PT12
- NPR2 (natriuretic peptide receptor 2)
- CATSPER4 (cation channel sperm associated 4)
- TDRKH (tudor and KH domain containing)

GO term: cell maturation
The cellular developmental process, independent of morphogenetic (shape) change, that is required for a specific cell to attain its fully functional state.
Identifier: GO:0048469
Parent terms: is a cellular developmental process; is a anatomical structure maturation; part of cell development
Child terms with annotated genes: oocyte maturation (11); epithelial cell maturation (2); oocyte construction (7); osteoclast maturation (1); platelet maturation (1); neuron maturation (17); erythrocyte maturation (4); sperm capacitation (19)
